PRINOMASTAT
Homo sapiens, DGIdb

Targets (6):
- MMP13 (matrix metallopeptidase 13): inhibitor, vaccine; GuideToPharmacology, TALC
- MMP14 (matrix metallopeptidase 14): vaccine; TALC
- MMP2 (matrix metallopeptidase 2): vaccine; TALC, TTD
- MMP3 (matrix metallopeptidase 3): vaccine; TALC
- MMP7 (matrix metallopeptidase 7): TTD
- MMP9 (matrix metallopeptidase 9): vaccine; TALC
